GO term: symporter activity
Species: Gallus gallus
Database: Gene Ontology annotations
Description: Enables the active transport of a solute across a membrane by a mechanism whereby two or more species are transported together in the same direction in a tightly coupled process not directly linked to a form of energy other than chemiosmotic energy.
Identifier: GO:0015293
Parent terms: is a secondary active transmembrane transporter activity
Child terms with annotated genes: solute:monoatomic cation symporter activity (85)
Aspect: molecular function
Evidence codes: IEA electronic annotation

Genes annotated directly: enables, IEA (13):
- A0A8V0X2M8
- LOC428322 (excitatory amino acid transporter 5-like)
- MFSD12 (major facilitator superfamily domain containing 12)
- MFSD2A (major facilitator superfamily domain containing 2A)
- MFSD2B (major facilitator superfamily domain containing 2B)
- SLC16A7 (solute carrier family 16 member 7)
- SLC1A1 (solute carrier family 1 member 1)
- SLC1A2 (solute carrier family 1 member 2)
- SLC1A3 (solute carrier family 1 member 3)
- SLC1A4 (solute carrier family 1 member 4)
- SLC1A6 (solute carrier family 1 (high affinity aspartate/glutamate transporter), member 6)
- SLC1A7 (solute carrier family 1 member 7)
- SLC46A1 (solute carrier family 46 member 1)

Further genes annotated to more specific terms (78):
A0A8V0Z2H4 A0A8V0ZSH6 CTNS LOC100859837 LOC112530906 LOC112533511 LOC428094 SLC10A1 SLC10A2 SLC10A4 SLC11A2 SLC12A1 SLC12A2 SLC12A3 SLC12A4 SLC12A5 SLC12A7 SLC12A8 SLC12A9 SLC13A1 SLC13A2 SLC13A3 SLC13A4 SLC13A5 SLC15A2
SLC15A4 SLC16A3 SLC17A8 SLC18A2 SLC20A1 SLC20A2 SLC23A1 SLC25A22 SLC28A2 SLC28A3 SLC29A1 SLC2A13 SLC34A1 SLC34A2 SLC38A2 SLC38A4 SLC39A10 SLC39A12 SLC39A5 SLC39A6 SLC39A8 SLC45A1 SLC45A2 SLC45A3 SLC45A4
SLC4A10 SLC4A4 SLC4A5 SLC4A7 SLC4A8 SLC4A9 SLC5A1 SLC5A10 SLC5A12 SLC5A3 SLC5A5 SLC5A6 SLC5A7 SLC5A8 SLC5A9 SLC6A1 SLC6A11 SLC6A12 SLC6A13 SLC6A14 SLC6A15 SLC6A18 SLC6A2 SLC6A20 SLC6A4
SLC6A6 SLC6A8 SLC6A9
